Organism: Caenorhabditis elegans
Source: Gene Ontology annotations
Aspect: biological process
Evidence codes: IBA biological aspect of ancestor

Genes annotated directly (1):
- unc-62 (Homeobox protein unc-62): involved in, IBA

Further genes annotated to more specific terms (3):
- clec-78 (C-type LECtin)
- spd-1 (Protein regulator of cytokinesis 1)
- Y46G5A.29 (uncharacterized protein)

GO term: eye development
The process whose specific outcome is the progression of the eye over time, from its formation to the mature structure. The eye is the organ of sight.
Identifier: GO:0001654
Parent terms: is a sensory organ development; part of visual system development
Child terms with annotated genes: camera-type eye development (1); eye morphogenesis (3); compound eye development (1)
